histone H2Y142 phosphatase activity (GO:0140793)
Mus musculus, miEAA, GO Annotations indirect mature

microRNAs (6):
mmu-miR-329-3p, mmu-miR-181a-5p, mmu-miR-466i-3p, mmu-miR-362-3p, mmu-miR-466f-3p, mmu-miR-124-3p
